GO0016592 mediator complex
Homo sapiens, miEAA, miRWalk GO mature

microRNAs (68):
hsa-miR-92a-3p hsa-miR-877-3p hsa-miR-215-5p hsa-let-7b-5p hsa-miR-125b-5p hsa-miR-181b-5p hsa-miR-590-3p hsa-miR-92b-3p hsa-miR-328-3p hsa-miR-197-3p hsa-miR-1229-3p hsa-miR-26a-5p hsa-miR-124-3p hsa-miR-199a-5p hsa-miR-149-5p hsa-miR-1303 hsa-miR-423-5p hsa-miR-425-5p hsa-miR-326 hsa-miR-324-3p hsa-miR-17-5p hsa-miR-148b-3p hsa-miR-205-5p hsa-miR-454-3p hsa-miR-615-3p
hsa-miR-18a-3p hsa-miR-31-5p hsa-miR-193b-3p hsa-miR-1301-3p hsa-miR-335-5p hsa-miR-26b-5p hsa-miR-375-3p hsa-miR-93-5p hsa-miR-199a-3p hsa-miR-208a-3p hsa-let-7c-5p hsa-miR-23b-3p hsa-miR-185-5p hsa-miR-935 hsa-miR-3157-5p hsa-miR-96-5p hsa-miR-98-5p hsa-let-7e-5p hsa-miR-32-5p hsa-miR-16-5p hsa-miR-766-3p hsa-miR-484 hsa-miR-186-5p hsa-miR-24-3p hsa-let-7a-5p
hsa-miR-34a-5p hsa-miR-151a-3p hsa-miR-30b-5p hsa-miR-744-5p hsa-miR-346 hsa-miR-100-5p hsa-miR-30c-5p hsa-miR-103a-3p hsa-miR-320a-3p hsa-miR-196a-5p hsa-miR-1296-5p hsa-miR-10a-5p hsa-miR-99a-5p hsa-miR-331-3p hsa-miR-532-3p hsa-miR-192-5p hsa-miR-125a-5p hsa-miR-877-5p
